regulation of inclusion body assembly (GO:0090083)
Homo sapiens, miEAA, GO Annotations indirect mature

microRNAs (24):
hsa-let-7b-5p hsa-miR-1-3p hsa-miR-124-3p hsa-miR-127-3p hsa-miR-1275 hsa-miR-128-1-5p hsa-miR-128-2-5p hsa-miR-155-5p hsa-miR-328-5p hsa-miR-383-3p hsa-miR-4260 hsa-miR-450a-2-3p hsa-miR-4665-5p hsa-miR-4767 hsa-miR-484 hsa-miR-5572 hsa-miR-615-3p hsa-miR-6751-5p hsa-miR-6795-5p hsa-miR-6803-5p hsa-miR-6877-5p hsa-miR-6885-5p hsa-miR-6887-5p hsa-miR-7109-5p
